chloride transmembrane transporter activity
Gallus gallus, Gene Ontology annotations

Enables the transfer of chloride ions from one side of a membrane to the other.

Identifier: GO:0015108
Synonyms: chloride ion transmembrane transporter activity
Parent terms: is a monoatomic anion transmembrane transporter activity
Child terms with annotated genes: chloride channel activity (55); chloride:monoatomic cation symporter activity (20); chloride:proton antiporter activity (2); chloride:bicarbonate antiporter activity (17); sulfate:chloride antiporter activity (2); oxalate:chloride antiporter activity (1)
Aspect: molecular function
Evidence codes: IBA biological aspect of ancestor; IEA electronic annotation

Genes annotated directly (1):
- SLC25A14 (solute carrier family 25 member 14): enables, IBA; IEA

Genes annotated directly: enables, IEA (16):
- CFTR (cystic fibrosis transmembrane conductance regulator)
- CLCN1 (chloride voltage-gated channel 1)
- CLCN2 (chloride voltage-gated channel 2)
- CLCN3 (chloride voltage-gated channel 3)
- CLCN4 (chloride voltage-gated channel 4)
- CLCN5 (chloride voltage-gated channel 5)
- CLCN6 (chloride voltage-gated channel 6)
- CLCN7 (chloride voltage-gated channel 7)
- CLCNKB (chloride voltage-gated channel Kb)
- LOC421108 (chloride channel protein D-like)
- SLC12A5 (solute carrier family 12 (potassium/chloride transporter), member 5)
- SLC1A1 (solute carrier family 1 member 1)
- SLC26A3 (solute carrier family 26 member 3)
- SLC26A4 (solute carrier family 26 member 4)
- SLC4A1 (solute carrier family 4 member 1)
- SLC4A8 (solute carrier family 4 member 8)

Further genes annotated to more specific terms (73):
- A0A8V0Z2H4
- A0A8V0ZXX8
- ANO1 (anoctamin 1)
- ANO10 (anoctamin 10)
- ANO4 (anoctamin 4)
- ANO6 (anoctamin 6)
- ANO8 (anoctamin 8)
- ANO9 (anoctamin 9)
- BEST1 (bestrophin 1)
- BEST3 (bestrophin 3)
- BEST4 (bestrophin 4)
- BSND (Bartter syndrome, infantile, with sensorineural deafness (Barttin))
- CLCA2 (chloride channel accessory 2)
- CLCC1 (chloride channel CLIC like 1)
- CLIC2 (chloride intracellular channel 2)
- CLIC3 (chloride intracellular channel 3)
- CLIC5 (chloride intracellular channel 5)
- CLIC6 (chloride intracellular channel 6)
- GABRA1 (gamma-aminobutyric acid type A receptor alpha1 subunit)
- GABRA3 (gamma-aminobutyric acid type A receptor alpha3 subunit)
- GABRA5 (gamma-aminobutyric acid type A receptor alpha5 subunit)
- GABRB2 (gamma-aminobutyric acid type A receptor beta2 subunit)
- GABRB3 (gamma-aminobutyric acid type A receptor beta3 subunit)
- GABRD (gamma-aminobutyric acid type A receptor delta subunit)
- GABRE (gamma-aminobutyric acid type A receptor gamma3 subunit)
- GABRG2 (gamma-aminobutyric acid type A receptor gamma2 subunit)
- GABRP (gamma-aminobutyric acid type A receptor pi subunit)
- GABRQ (gamma-aminobutyric acid (GABA) A receptor, theta)
- GABRR1 (gamma-aminobutyric acid type A receptor rho1 subunit)
- GABRR2 (gamma-aminobutyric acid type A receptor rho2 subunit)
- GABRR3 (gamma-aminobutyric acid type A receptor rho3 subunit)
- GLRA1 (glycine receptor alpha 1)
- GLRA2 (glycine receptor alpha 2)
- GLRA3 (glycine receptor alpha 3)
- GLRB (glycine receptor beta)
- LOC100859549 (sulfate transporter-like)
- LOC112533511 (sodium-dependent serotonin transporter-like)
- LOC428967 (gamma-aminobutyric acid receptor subunit pi-like)
- MFSD8 (major facilitator superfamily domain containing 8)
- OCA2 (OCA2 melanosomal transmembrane protein)
- PACC1 (proton activated chloride channel 1)
- SLC12A1 (solute carrier family 12 member 1)
- SLC12A2 (solute carrier family 12 member 2)
- SLC12A3 (solute carrier family 12 member 3)
- SLC12A4 (solute carrier family 12 member 4)
- SLC12A7 (solute carrier family 12 member 7)
- SLC12A8 (solute carrier family 12 member 8)
- SLC12A9 (solute carrier family 12 member 9)
- SLC18A2 (solute carrier family 18 member A2)
- SLC1A4 (solute carrier family 1 member 4)
- SLC26A1 (solute carrier family 26 member 1)
- SLC26A11 (solute carrier family 26 member 11)
- SLC26A2 (solute carrier family 26 member 2)
- SLC26A5 (solute carrier family 26 member 5)
- SLC26A6 (solute carrier family 26 member 6)
- SLC26A7 (solute carrier family 26 member 7)
- SLC26A8 (solute carrier family 26 member 8)
- SLC26A9 (solute carrier family 26 member 9)
- SLC4A10 (solute carrier family 4 member 10)
- SLC4A2 (solute carrier family 4 member 2)
- SLC4A3 (solute carrier family 4 member 3)
- SLC4A9 (solute carrier family 4 member 9)
- SLC6A1 (solute carrier family 6 member 1)
- SLC6A11 (solute carrier family 6 member 11)
- SLC6A12 (solute carrier family 6 member 12)
- SLC6A13 (solute carrier family 6 member 13)
- SLC6A18 (solute carrier family 6 member 18)
- SLC6A2 (solute carrier family 6 member 2)
- SLC6A4 (solute carrier family 6 member 4)
- SLC6A6 (solute carrier family 6 member 6)
- SLC6A8 (solute carrier family 6 member 8)
- TTYH1 (tweety family member 1)
- TTYH3 (tweety family member 3)
